Muscle-endothelial cell of artery
Homo sapiens, Harmonizome dataset Tabula Sapiens Gene-Cell Associations

endothelial cell of artery from muscle associated with CL_1000413 (Tabula Sapiens)

Set type: cell type
Association: gene-cell type associations by differential expression of gene across cell types
Measurement: gene expression by RNA-seq

Genes (100):
KCNJ2 SSTR1 PCDH11X ICAM4 DKK2 DHH BMX ARL15 SEMA3G GFOD1 FAM124B IGFBP3 GJA5 RCAN1 JAG2 WIPF3 KCTD12 EPAS1 HSPA1A ADAMTS1 SHE HEY1 PODXL ELAVL3 RND1
ICAM2 PTPRB HSPA1B THBD ST8SIA6 SCN11A LTC4S HEG1 NSUN6 EGR2 PECAM1 PIK3C2B CXCL2 TSPAN2 TNFRSF10D NHERF2 PTPRM C2CD4B LRRC3B NOTCH4 MMRN2 SOX7 STOM CAV1 MCTP1
MSX1 CLDN5 ENPP2 MYOZ3 PKN3 SLFN11 PTGS2 SYNPO NRN1 AFAP1L2 NUAK1 CACNG8 THSD7A SULF1 EPHA4 ICAM1 SOCS3 FGF18 TSPAN7 LRRC32 DNAJB1 TM4SF1 RNF144B IFI44L EFNB2
TM6SF1 TTN PRPS2 LDB2 NKX3-1 CDH5 DOCK9 POPDC2 TPM1 ABCA3 PEBP4 HACD1 HOXD1 NREP CUBN COL8A1 HBA2 PALMD MYOM1 KCNMB4 EHHADH KHK MYLK3 FXYD2 AMY2B
